microRNA set: NHP2L1
Species: Homo sapiens
Database: miEAA, NPInter mature

microRNAs (9):
hsa-miR-3118 hsa-miR-184 hsa-miR-151a-3p hsa-miR-187-3p hsa-miR-196b-3p hsa-miR-6893-3p hsa-miR-346 hsa-miR-134-5p hsa-miR-151b
